Organism: Homo sapiens
Source: TransmiR v3, ChIP-seq

Level 1: binding at a predicted promoter (11):
- hsa-mir-10396a
- hsa-mir-10396b
- hsa-mir-10401
- hsa-mir-3648-1
- hsa-mir-3648-2
- hsa-mir-4292
- hsa-mir-663a
- hsa-mir-6724-1
- hsa-mir-6724-2
- hsa-mir-6724-3
- hsa-mir-6724-4

Level 2: binding at a promoter supported by high-throughput data (1):
hsa-mir-4485

Transcription factor: SRSF7 (serine and arginine rich splicing factor 7)
